# hsa-miR-6750-5p

Organism: Homo sapiens
Source: DIANA-TarBase v9

Targets supported by qCLASH (1):
PLEKHM2
